Gene list: SRCAP human tf ARCHS4 coexpression
Species: Homo sapiens
Database: Enrichr library ARCHS4 TFs Coexp
Set type: genes whose expression correlates most with the named gene across public RNA-seq samples
Resource: http://amp.pharm.mssm.edu/archs4

Genes (299):
SREBF2, CLASRP, ZNF768, PRRC2A, PRPF19, NCOR2, SETD1A, DDX11, SELENON, SNRNP200, EME2, NDOR1, TBC1D9B, PTPN23, BAG6, EIF4G1, DOT1L, PHF12, SBF1, XAB2, GCN1, ZNF777, SH2B1, UBA1, MAZ,
PRPF8, NUP153, INPPL1, REXO1, ZDHHC8, SCAF1, TSC2, POM121, SF1, CAD, MYO9B, ANKRD52, SUPT5H, WDTC1, GAK, PLXNB2, ZNF865, WNK1, GSE1, ITPR3, MAN2C1, RPTOR, MED12, SRRM2, HERC2,
DNM2, ZSWIM8, ARFGAP1, SPEN, CREBBP, SLC7A1, PBX2, FANCA, WASH5P, HECTD4, TBC1D10B, ZNF316, HNRNPUL1, EEF2, WDR6, USP36, CHERP, WIZ, KDM5C, SMARCC2, BCL9L, YLPM1, DENND4B, SUPT6H, RNF44,
SMPD4, NACC1, ANAPC2, HIRA, HTT, ZNF512B, ESPL1, ATXN7L3, MED15, NUP188, RECQL4, MARK2, SZRD1, CPSF1, SENP3, ATXN2L, DHX38, SETD1B, LARP1, CPSF7, EDC4, SNAPC4, TCF20, RAVER1, SMCR8,
ARID1A, PIP5K1A, VARS1, PIEZO1, RERE, SIN3B, KMT2B, ATXN1L, CICP14, SKI, TMEM259, SLC4A2, ZC3H7B, AKAP8L, MAML1, HCFC1, TNRC18, CSNK1D, CHD3, MYBBP1A, MLXIP, TAOK2, TRRAP, ILF3, CIZ1,
MLLT6, ZZEF1, FBXL19, CCAR2, SIPA1L3, ZNF592, ARHGAP35, DDX17, CDK16, TNPO2, TICRR, ARHGDIA, MEN1, U2AF2, PRKCSH, MYH9, NPLOC4, MAST2, RAPGEF1, ATP13A1, HUWE1, BTBD2, GIGYF1, NSD1, NEURL4,
ZNF646, GTPBP1, ASXL1, CCDC85C, ZNF142, ACIN1, MDC1, LMNB1, ZNF598, PI4KA, TET3, MPRIP, ANKRD11, BLTP2, SCAF4, WDR90, INTS1, FBRS, POLE, CLUH, ZMIZ2, ABL1, UBAP2L, ZNF609, SMG7,
NPIPA1, RAI1, KDM2A, GATAD2A, BRD2, POM121C, NUMA1, TRAPPC10, TUBGCP6, NSD2, TMEM94, FOXK2, LENG8, RTEL1-TNFRSF6B, UPF1, TRIM28, ERF, PPP1R9B, MINK1, DAZAP1, TYK2, PCNX3, PKD1P1, SYVN1, HNRNPUL2-BSCL2,
AKT2, SAMD4B, RP11-1212A22.1, SEPTIN9, PPP1R12C, NOP9, DIDO1, NR2C2, PKN1, MCM3AP, CNOT1, FASN, ATN1, SMG5, MECP2, GANAB, STRN4, MKI67, INO80E, MED25, MTOR, ATP11A, ULK1, DDX39B, BCOR,
RABL6, INCENP, UBTF, MT-ND5, CIC, CARM1, RPRD2, ARHGEF2, GLYR1, RUSF1, HNRNPL, FZR1, RP11-5A19.5, TMEM201, MAPK8IP3, SF3A1, KHSRP, FUS, PLAGL2, PRR12, CHD8, POLR2A, FOXP4, BAZ2A, SCRIB,
EP400, LMNB2, MEF2D, TAF15, ZBTB12, CUL9, NUP210, SNRNP70, SF3A2, MTCL2, CDK12, PTBP1, SYMPK, FBRSL1, RNF40, DUS1L, SYNGAP1, MBD6, GGA3, CABIN1, LTBP3, DHX37, GBF1, PKD1, DIAPH1,
SMC1A, CAPN15, ZNF703, POLG, LDB1, MICAL3, CLPTM1, PLCG1, PRRC2B, DCAF15, MTA1, USP19, SEC16A, EP300, SRRT, AKT1, RP11-958N24.1, UBR4, PPP6R1, CNOT3, DVL3, PACS1, GTF3C1, PKD1P6
